# positive regulation of cellular respiration (GO:1901857)

Organism: Rattus norvegicus
Source: miEAA, GO Annotations indirect mature

microRNAs (2):
rno-let-7a-5p rno-miR-18a-5p
